Organism: Homo sapiens
Source: Enrichr library COVID-19 Related Gene Sets 2021
Set type: gene sets from coronavirus studies: infection signatures, host interactors and screen hits
Resource: https://maayanlab.cloud/covid19/

Genes (486):
ABRACL, ACE2, AGR2, AGT, AK6, AKR1B1, AKR1B10, AKR1C3, ALG5, AMZ2, ANAPC13, ANKRD22, ANXA1, ANXA3, AP2S1, AP3S1, APEX1, APIP, APLP2, ARHGDIB, ARL14, ARL2, ARL3, ARL6IP1, ARL6IP5,
ARL6IP6, ARPC5, AS3MT, ATP6AP2, ATP6V1F, ATP6V1G1, ATRAID, AURKA, AURKAIP1, AURKB, BCAP29, BCAS2, BEX3, BID, BLOC1S5, BNIP3L, BOLA2B, BTBD19, BTF3, C1GALT1C1, CA2, CACYBP, CAPZB, CBX3, CBY1,
CCDC152, CCDC34, CCDC82, CCNB1, CCNC, CCNG1, CD164, CD24, CD63, CD74, CDK1, CDK2AP1, CDK5, CDK7, CDKN2A, CECR2, CENPE, CENPQ, CFAP36, CFB, CHMP5, CHRNA5, CKS1B, CLDN10, COA6,
COMMD1, COMMD4, COMMD6, COMMD8, COPS4, COX16, COX17, COX5B, COX6A1, COX6B1, COX7A2L, COX7B, COX7C, COXFA4, CREBL2, CRIPT, CRYZ, CSTB, CT83, CTAGE8, CTSH, CTSS, CUEDC2, CWC15, CX3CL1,
CYBA, CYCS, CYSTM1, DBI, DCTN6, DEK, DEPTOR, DERL2, DIRAS3, DLGAP3, DNAJC8, DNPH1, DPY30, DRAP1, DTYMK, DUSP23, DYNLL1, ECH1, ECHDC1, EID1, EIF3E, EIF3K, EIF3M, EIF4EBP1, ENY2,
EPHX1, ERGIC2, ETFA, FAM111B, FANCL, FCGRT, FDCSP, FEZ1, FKBP3, FRG1, FXYD3, GCSH, GJB1, GMNN, GNG5, GPBP1, GPN3, GPX2, GSTP1, GSTT2B, GTF2H2C_2, HAT1, HHLA1, HHLA2, HIGD1A,
HIGD2A, HIRIP3, HLA-B, HLA-DMA, HLA-DQB1, HLA-DRB1, HLA-E, HMGB2, HMGN3, HNRNPC, HOXA11, HOXB13, HPRT1, HSBP1, HSPE1, IDI1, IER3IP1, IFI27L2, IFI35, IFITM1, IFT43, IFT57, IKBKG, IQCK, ISG15,
ITGB3BP, ITM2A, ITPA, JSRP1, KHK, KIF18A, KRT14, KRT23, LAGE3, LAMTOR5, LANCL1, LAPTM4A, LGR6, LIPA, LRRC31, LRRC40, LRRCC1, LSM3, LSM5, LYPLA1, LYZ, MAD2L1, MAGOH, MAGT1, MANF,
MAT2B, MCTS1, MDH1, MDH2, MDK, MED4, METTL5, MIEN1, MMADHC, MMP7, MNS1, MPC2, MPHOSPH6, MPZL2, MROH7, MRPL1, MRPL18, MRPL27, MRPL47, MRPL9, MRPS11, MRPS21, MRPS22, MSMO1, MSRB1,
MT1E, MT1F, MTHFS, MUC20, MX1, MYL12A, MZT1, NAA38, NAA50, NAPA, NDUFA12, NDUFA13, NDUFA2, NDUFA5, NDUFA6, NDUFAB1, NDUFAF4, NDUFB1, NDUFB5, NDUFB6, NDUFB7, NDUFB9, NDUFC2, NDUFS2, NDUFS5,
NEDD8, NEIL3, NICN1, NOP10, NPC2, NSA2, NUCB2, NUDT16L1, NUPR1, OAS1, OAZ1, OCIAD2, ONECUT1, PCNA, PCNP, PCSK5, PDCD10, PDCD5, PDZK1IP1, PET100, PFDN2, PFDN4, PFDN6, PGRMC1, PHB1,
PIH1D1, PIN1, PKIB, PLCXD3, PLEKHB1, PLPP5, POLR2F, POLR2K, POLR3K, POMP, PON2, POP5, POU2AF1, PPA1, PPA2, PPM1N, PPP1R2, PRDX3, PRDX5, PRR13, PRRG2, PRSS3, PSAP, PSMA2, PSMA3,
PSMA6, PSMA7, PSMB3, PSMB6, PSMB8, PSMB9, PSMC2, PSMD10, PSMD4, PSME2, PTGFR, PTTG1, PUDP, RAB10, RAB13, RAB18, RAD51AP1, RANBP1, RAP1B, RARRES1, RBM34, RBX1, RHEB, RIDA, RIPK2,
RLN2, RNASE1, RNASEK, RNF181, RNF5, ROMO1, RPA3, RPL18, RPL23A, RPL24, RPL26L1, RPL30, RPL34, RPL35, RPL35A, RPL36A, RPL36AL, RPL37, RPL37A, RPL41, RPS10-NUDT3, RPS20, RPS21, RPS23, RPS25,
RPS26, RPS28, RSL24D1, RUMY4, RWDD1, S100A11, SAA1, SAA2, SAP18, SARNP, SAT1, SCOC, SDF2, SDHD, SEC11C, SEC61G, SEC62, SERF2, SERP1, SERPING1, SF3B5, SH3BGRL, SHANK1, SLC1A6, SLC35F4,
SLC44A4, SLCO1B3, SLIRP, SLPI, SMIM11B, SMIM20, SMIM22, SMN2, SNRPD2, SNRPD3, SNRPE, SNRPG, SNX3, SOD1, SPA17, SPCS3, SPIN2B, SPINK1, SPP1, SPR, SRP14, SRP72, SRP9, SRSF3, SSB,
SSBP1, STEAP1, STMN1, SUB1, SULT1A3, SUMO2, SUPT4H1, SURF1, SVIP, SYF2, TBCA, TBPL1, TCEA1, TCN1, TFPI2, TFPT, THAP2, TIMM17A, TIMM23, TIMM8B, TIMMDC1, TIMP1, TIPRL, TM4SF4, TMA7,
TMBIM4, TMCO1, TMED7, TMED9, TMEM11, TMEM14B, TMEM14C, TMEM38B, TMEM47, TMEM59, TMEM60, TMSB10, TMSB4X, TMX1, TNFSF10, TOMM5, TPMT, TPRKB, TRAPPC6A, TRMT112, TSPAN1, TSPAN13, TSPAN6, TSPAN8, TSTD1,
TUBA1A, TUBA4A, TXN, TXN2, TXNDC12, UBA3, UBB, UBD, UBE2D1, UBE2D3, UBE2N, UBE2T, UQCR10, UQCR11, UQCRB, UQCRH, UQCRQ, UROD, VAMP8, VBP1, VMA22, VPS28, VTA1, VTCN1, WBP1,
WDR54, YBX1, YPEL5, ZCCHC10, ZCCHC17, ZCRB1, ZFPL1, ZMAT2, ZMPSTE24, ZNF75A, ZNF85

Gene set: 500 genes down-regulated by SARS-CoV-2 in human Calu3 cells at 4h from GSE148729 mock totalRNA
Study: GSE148729
